GO term: (1->3)-beta-D-glucan biosynthetic process
Species: Nakaseomyces glabratus CBS 138
Database: Gene Ontology annotations
Description: The chemical reactions and pathways resulting in the formation of (1->3)-beta-D-glucans, compounds composed of glucose residues linked by (1->3)-beta-D-glucosidic bonds.
Identifier: GO:0006075
Synonyms: 1,3-beta-D-glucan biosynthetic process; 1,3-beta-glucan anabolism; 1,3-beta-glucan biosynthesis; 1,3-beta-glucan formation; 1,3-beta-glucan synthesis; beta-1,3 glucan anabolism
Parent terms: is a (1->3)-beta-D-glucan metabolic process; is a beta-glucan biosynthetic process
Child terms with annotated genes: cell wall (1->3)-beta-D-glucan biosynthetic process (3)
Aspect: biological process
Evidence codes: IEA electronic annotation

Genes annotated directly (1):
- FKS3 (putative 1,3-beta-D-glucan synthase): acts upstream of or within, IEA

Further genes annotated to more specific terms (3):
- FKS1 (1,3-beta-D-glucan synthase)
- GAS2 (1,3-beta-glucanosyltransferase)
- GAS5 (1,3-beta-glucanosyltransferase)
